# Hyperornithinemia with Gyrate Atrophy (HOGA)

Organism: Mus musculus
Source: PathWhiz, Enrichment Map gene sets
Note: members projected from human orthologs

Genes (20):
Aldh4a1, Arg1, Asl, Ass1, Ckb, Cps1, Dao, Eprs1, Gamt, Gatm, Glud1, Got1, Nos1, Oat, Otc, P4ha3, Prodh, Pycr2, Rars2, Slc25a15

Identifier: PW000481
